GO term: regulation of endocytosis
Species: Drosophila melanogaster
Database: Gene Ontology annotations
Description: Any process that modulates the frequency, rate or extent of endocytosis.
Identifier: GO:0030100
Parent terms: is a regulation of transport; is a regulation of cellular component organization
Regulates: regulates endocytosis
Child terms with annotated genes: negative regulation of endocytosis (6); positive regulation of endocytosis (53); regulation of receptor-mediated endocytosis (29); regulation of phagocytosis (15); regulation of synaptic vesicle endocytosis (9); regulation of ubiquitin-dependent endocytosis (1)
Aspect: biological process
Evidence codes: IBA biological aspect of ancestor; IDA direct assay; IEA electronic annotation; IMP mutant phenotype

Genes annotated directly (13):
- AP-2alpha (Adaptor Protein complex 2, alpha subunit): involved in, IDA PMID:16835270
- ArfGAP1 (ADP-ribosylation factor GTPase activating protein 1): involved in, IBA
- BicD (Bicaudal D): involved in, IMP PMID:24718986
- mgl (Megalin): involved in, IMP PMID:21138977
- nsl1 (non-specific lethal 1): involved in, IMP PMID:20551180
- Rab4 (Rab4): involved in, IBA
- Rbsn-5 (Rabenosyn-5): involved in, IMP PMID:20534670
- scrib (scribble): involved in, IMP PMID:19289090
- Snap29 (Synaptosomal-associated protein 29kDa): involved in, IMP PMID:25551675
- step (steppke): involved in, IMP PMID:24120639
- stnB (stoned B): involved in, IEA; IBA
- Synd (Syndapin): involved in, IBA
- vap (vacuolar peduncle): involved in, IMP PMID:24816559

Further genes annotated to more specific terms (67):
Arf1 aux Bfc brat CaBP1 Cad99C CASK Cbl CG15118 CG8507 Chc cindr ClC-b comm Cortactin dally drk drpr dx eater Flo1 garz gcm Gprk2 Graf
hemo inaC krz lap Lrrk mib1 mim mnb Moe Nak Nedd4 neur norpA numb O-fut1 PGRP-LE PGRP-SC1a PGRP-SC1b PICK1 PIP4K Pkc53E Ppt1 prtp pyd Rel
repo sdt Sec71 siz Smurf spartin spri srp Su(dx) Syx7 Tao tim tweek Uvrag Vps29 Vps35 wdp
